# bst2

Organism: Homo sapiens
Source: Harmonizome dataset GeneRIF Biological Term Annotations
Set type: biological term
Association: gene-biological term associations from literature-supported statements describing functions of genes
Measurement: association by literature curation

bone marrow stromal cell antigen 2. Bone marrow stromal cells are involved in the growth and development of B-cells. The specific function of the protein encoded by the bone marrow stromal cell antigen 2 is undetermined; however, this protein may play a role in pre-B-cell growth and in rheumatoid arthritis. [provided by RefSeq, Jul 2008] (NCBI Entrez Gene Database, 684)

Genes (13):
APOBEC3F, APOBEC3G, BST2, BTRC, IFNG, IL27, IRF7, LILRA4, NFKB1, TLR7, TLR9, TRIM22, TRIM5
